Organism: Mus musculus
Source: Mouse Genome Informatics, Mammalian Phenotype annotations of single-gene genotypes

Genes whose perturbation gives this phenotype (2):
- Zeb1 (zinc finger E-box binding homeobox 1): Zeb1<tm2Yhi>/Zeb1<tm2Yhi> PMID:9389660
- Pax7 (paired box 7): Pax7<tm1Pgr>/Pax7<tm1Pgr> PMID:8631261; Pax7<tm2Pgr>/Pax7<tm2Pgr> PMID:8631261

Further genes annotated to more specific terms (67):
Agtr2, Aqp12, Atf4, Bhlha15, Bicc1, Braf, Ccl21a, Ccpg1, Ccr7, Cftr, Coro1c, Cpa1, Crim1, Cys1, E2f1, Egfr, Eif2ak3, epi, Gcgr, Gdf11, Gnptab, Hes1, Hnf1b, Ift88, Invs,
Isl1, Kcnn4, Lepr, Lpo, Man2b1, Men1, Mmut, Neurod1, Neurog3, Pbx1, Pdx1, Pgm3, Pkd1, Pkd2, Pkhd1, Ppt2, Prox1, Prss3b, Pzp2, Rhbdf1, Rph3al, Sc5d, Sec23b, Serpinf1, Serpini2,
Sirt1, Six1, Slc39a5, Slc40a1, Slc5a7, Socs2, Sox2, Spink1, Sytl1, Thbs1, Tk1, Tlr7, Unk, Vamp8, Vipr1, Yipf6, Zfp800

Phenotype: abnormal serous gland morphology
any structural anomaly of glands that secrete watery albuminous material that often contains enzymes
Identifier: MP:0008052
Parent terms: is a abnormal exocrine gland morphology
Child terms with annotated genes: abnormal parotid gland morphology (10); abnormal exocrine pancreas morphology (59); abnormal Ebner's gland morphology (1)
